Gene list: Granulomatous hypophysitis
Species: Homo sapiens
Database: Enrichr library Rare Diseases AutoRIF Gene Lists
Set type: genes associated with a disease
Resource: https://amp.pharm.mssm.edu/geneshot/

Genes (10):
CD1A, CD4, CD68, FAU, GGH, NES, NSF, REN, SRI, XK
